# angiotensin type II receptor activity

Organism: Gallus gallus
Source: Gene Ontology annotations
Aspect: molecular function
Evidence codes: IBA biological aspect of ancestor; IEA electronic annotation

An angiotensin receptor activity that acts via Gi protein coupling and cGMP (NO) generation, and may also act via additional signaling mechanisms.

Genes annotated directly (2):
- AGTR1 (angiotensin II receptor type 1): enables, IEA
- AGTR2 (angiotensin II receptor type 2): enables, IEA; IBA

Identifier: GO:0004945
Parent terms: is a angiotensin receptor activity
